# DOPA-responsive dystonia

Organism: Caenorhabditis elegans
Source: Alliance of Genome Resources disease annotations
Evidence codes: IEA electronic annotation

A dystonia characterized by generalized dystonia, diurnal fluctuation of symptoms, and a dramatic therapeutic response to L-dopa that has material basis in heterozygous mutation in the GCH1 gene on chromosome 14q13.

Associated genes (1):
- cat-4 (GTP cyclohydrolase 1): implicated via orthology, IEA based on GCH1 (Hsa)

Identifier: DOID:0090043
Synonyms: autosomal dominant Segawa syndrome; DOPA-responsive dystonia, autosomal dominant; DOPA-responsive dystonia with or without hyperphenylalaninemia; DRD; dystonia 5; dystonia 5, Dopa-responsive type
Parent terms: is a autosomal dominant disease; is a autosomal recessive disease; is a dystonia
